phosphoenolpyruvate transmembrane transporter activity
Rattus norvegicus, Gene Ontology annotations

Enables the transfer of a phosphoenolpyruvate from one side of a membrane to the other.

Identifier: GO:0089721
Parent terms: is a monocarboxylic acid transmembrane transporter activity; is a organophosphate ester transmembrane transporter activity
Aspect: molecular function
Evidence codes: ISO sequence orthology

Genes annotated directly (1):
- Slc25a35 (solute carrier family 25, member 35): enables, ISO
